# hypogonadotropic hypogonadism 6 with or without anosmia

Organism: Caenorhabditis elegans
Source: Alliance of Genome Resources disease annotations
Evidence codes: IEA electronic annotation

A hypogonadotropic hypogonadism that is characterized by autosomal dominant inheritance and has material basis in heterozygous mutation in the FGF8 gene on chromosome 10q24, sometimes in association with mutation in another gene.

Associated genes (1):
- egl-17 (uncharacterized protein): implicated via orthology, IEA based on FGF8 (Hsa)

Identifier: DOID:0090086
Synonyms: FGF8-RELATED CONDITION; HH6
Parent terms: is a autosomal dominant disease; is a hypogonadotropic hypogonadism
